# Frasier syndrome

Organism: Homo sapiens
Source: GenCC gene-disease validity submissions

Genes (1):
- WT1 (WT1 transcription factor): supportive (autosomal dominant, Orphanet) PMID:25623218

Identifier: MONDO:0007635
